Gene list: Craniofacial Abnormalities
Species: Homo sapiens
Database: Harmonizome dataset HuGE Navigator Gene-Phenotype Associations
Description: any structural anomaly of the face or head affecting appearance (Mammalian Phenotype Ontology, MP_0000428)
Set type: phenotype
Association: gene-phenotype associations by automated GWAS curation
Measurement: genetic association by text-mining

Genes (39):
CD44, MAFB, SCN3B, HDAC4, CRLF3, MAPT, ESCO2, TEFM, DPRXP4, RPS17P3, SPPL2C, ALX4, RNF135, CYP2C9, GLI3, ADH1C, ABCA4, MLPH, SH3GL1P2, EPHX1, NF1, ZNF202, CRHR1, LEF1, LOC646021,
PTEN, ATAD5, LOC400590, SUZ12P1, SP100, PTPN11, NSD1, ADTRP, LRRC37B, CD96, ADAP2, BRAF, LOC646030, SOS1
